Gene list: Shortened QT Interval MP:0003900
Species: Mus musculus
Database: Enrichr library MGI Mammalian Phenotype Level 4 2024
Set type: genes associated with a phenotype
Resource: http://www.informatics.jax.org/

Genes (19):
- Pcdh18 (protocadherin 18)
- Clcnka (chloride channel, voltage-sensitive Ka)
- Morc4 (microrchidia 4)
- Casz1 (castor zinc finger 1)
- Rnf10 (ring finger protein 10)
- Ppp2r5c (protein phosphatase 2, regulatory subunit B', gamma)
- Cdh13 (cadherin 13)
- Stambp (STAM binding protein)
- Igfbp3 (insulin-like growth factor binding protein 3)
- Strip2 (striatin interacting protein 2)
- Ebf2 (early B cell factor 2)
- Pierce2 (piercer of microtubule wall 2)
- Dhx15 (DEAH-box helicase 15)
- Ube4a (ubiquitination factor E4A)
- Scn5a (sodium channel, voltage-gated, type V, alpha)
- Gja1 (gap junction protein, alpha 1)
- Gcsh (glycine cleavage system protein H (aminomethyl carrier))
- Elovl5 (ELOVL fatty acid elongase 5)
- Dnajc5b (DnaJ heat shock protein family (Hsp40) member C5 beta)
